12738660-TableS3
Homo sapiens, Harmonizome dataset GeneSigDB Published Gene Signatures

Study: PMID:12738660
Link: http://genesigdb.org/genesigdb/signaturedetail.jsp?signatureId=12738660-TableS3
Set type: PubMedID
Association: gene-PubMedID associations by PubMedID of publication reporting gene signature
Measurement: association by data aggregation

Genes (192):
ACO1, ADAMTS3, AHCYL1, AHNAK, AIF1, AKR1C2, ALDH1A1, ALDH5A1, AMD1, ANKLE2, ANXA2, ANXA5, AOAH, AP1S2, ARID5B, ATXN1, BAG2, BAMBI, CACNA2D2, CAPG, CAPN2, CASP1, CAST, CAV1, CD164,
CD180, CD200, CD58, CD68, CDC42BPA, CFH, CFHR1, CFP, CLCN4, COA1, COL11A1, CPM, CRISP3, CSF2RB, CSTA, CTR9, CTSW, CXADR, CYB5B, DDB1, DDHD2, DEAF1, DHCR24, DLC1, DLEU1,
DOK5, DRAP1, EFCAB13, ELL2, ELOVL5, ELOVL6, EVI2A, F2R, FADS1, FAM20B, FANCI, FGFR3, GABRE, GAD1, GATA2, GGH, GIPC1, GIT2, GJA4, GOLGA6C, GOLGA8A, GOSR2, GP1BA, GP1BB, GP9,
HERC2P9, HMGCS1, ICAM2, IFI30, IFNGR1, IL10RB, IL2RG, ILF2, ITGA2B, ITGA6, ITGAX, KEL, KIF2A, LAIR1, LAMA5, LAPTM4B, LARS2, LCP1, LDB1, LDLRAD4, LGALS1, LY86, MAN1A1, MANBA, MAST4,
MAX, MCM3, MED21, MLLT11, MORF4L2, MPPE1, MRPL33, MYH10, MYL4, MYO16, NAE1, NAP1L3, NCAM1, NET1, NLRP3, NR4A2, NR4A3, NTRK1, NUP50, ORAI2, PAFAH1B3, PAQR3, PBX1, PCCB, PCNA,
PDCD10, PIM2, PIR, PKIA, PKIG, PLA2G6, PLOD2, PNN, POU4F1, PROS1, PRSS3, PSMG1, PTPN4, RAB27B, RFC3, RFC4, RHAG, RRAS2, RUNX1T1, RYR3, S100A10, SAMHD1, SC5D, SCRN1, SERPINE2,
SERPINH1, SERPINI1, SFXN3, SLC25A1, SLC7A1, SNTA1, SORL1, SQLE, STAC, STAT4, TBPL1, TCIRG1, TFDP2, TGIF1, TGM2, TIMP2, TIMP3, TJP2, TM7SF2, TMSB15A, TNFAIP2, TNFRSF1B, TNFRSF4, TOM1L1, TPM1,
TPST2, TRBC2, TRIB2, TRPC1, TRPC6, TUSC3, TXNRD1, TYMP, UBXN8, ULK2, UNC119, USP8, VCL, VPS13A, ZBTB16, ZMYND8, ZNF91
